DGIdb Drug Targets 2026
Organism: Homo sapiens
Source: Harmonizome
Sets of proteins targeted by drugs by data aggregation

## SERINE, D-
Genes: GRIN1, GRIN2D, GRIN2C, GRIN2A, GRIN2B, EHMT2

## SCH-900271
Genes: HCAR2

## HUMAN GIP(3-30)NH2
Genes: GIPR

## COMPOUND 15 [PMID: 25313322]
Genes: GPR39

## TRIDIHEXETHYL
Genes: CHRM2, CHRM3, CHRM1, CHRM5

## POMALIDOMIDE
An aromatic amine that is thalidomide substituted at position 4 on the isoindole ring system by an amino group. Used for the treatment of multiple myeloma in patients who failed to respond to previous therapies. (Chemical Entities of Biological Interest Ontology, CHEBI_72690)
Genes: CRBN, DDB1, CUL4A, RBX1

## CZS-241
Genes: PLK4, NTRK1

## COMPOUND 29E [PMID: 23631440]
Genes: MMP14, MMP9

## DEXFENFLURAMINE
Genes: TPH2, TPH1, SLC6A4

## CYTOPROTECTIVE AGENT
Genes: NFE2L2

## METHYCLOTHIAZIDE
Genes: SLC12A1, SLC12A3, NFE2L2

## COMPOUND 7A [PMID: 33730669]
Genes: RXFP4

## IMPLITAPIDE
Genes: MTTP, P4HB

## PSMΑ3
Genes: FPR2

## ANTI-PD-1 MONOCLONAL ANTIBODY MEDI0680
Genes: MSH2, MSH6

## S6716
Genes: UTS2R

## GALANIN(D-TRP2) (PIG)
Genes: GALR3, GALR1, GALR2

## SHO-SAIKO-TO
Genes: CYP3A43, HGF, IL10, IL2RA

## ALCAFTADINE
Genes: HRH1

## NEUROPEPTIDE FF
Genes: NPFFR2, NPFFR1

## GSK-466314A
Genes: YES1

## PROBE 2.1 [PMID: 24187130]
Genes: OPRK1

## COMPOUND 8D [PMID: 15027864]
Genes: FOLH1

## LRRK2 INHIBITOR 6 [PMID: 40353293]
Genes: LRRK2

## ANTAZOLINE HYDROCHLORIDE
Genes: TAAR1, GMNN

## TETRAZOLIUM RED
Genes: SMAD3, NFE2L2

## BMS-753426
Genes: CCR2, CCR5

## MDX-1303
Genes: PRDX1

## PRRP-20
Genes: PRLHR

## 8H9 131I
Genes: CD276

